# glioblastoma multiforme

Organism: Homo sapiens
Source: Harmonizome dataset GAD Gene-Disease Associations
Set type: disease
Association: gene-disease associations curated from genetic association studies
Measurement: genetic association by data aggregation from genome-wide association and other genetic association studies

The most malignant astrocytic tumor (WHO grade IV). It is composed of poorly differentiated neoplastic astrocytes and it is characterized by the presence of cellular polymorphism, nuclear atypia, brisk mitotic activity, vascular thrombosis, microvascular proliferation and necrosis. It typically affects adults and is preferentially located in the cerebral hemispheres. It may develop from diffuse astrocytoma WHO grade II or anaplastic astrocytoma (secondary glioblastoma), but more frequently, it manifests after a short clinical history de novo, without evidence of a less malignant precursor lesion (primary glioblastoma). Two histologic variants are recognized: giant cell glioblastoma and gliosarcoma. (WHO). Glial cell derived tumors arising from the optic nerve, usually presenting in childhood. Roughly 50% are associated with NEUROFIBROMATOSIS 1. Clinical manifestations include decreased visual acuity; EXOPHTHALMOS; NYSTAGMUS, PATHOLOGIC; STRABISMUS; pallor or swelling of the optic disc; and INTRACRANIAL HYPERTENSION. The tumor may extend into the optic chiasm and hypothalamus (MeSH).|A malignant form of astrocytoma histologically characterized by pleomorphism of cells, nuclear atypia, microhemorrhage, and necrosis. They may arise in any region of the central nervous system, with a predilection for the cerebral hemispheres, basal ganglia, and commissural pathways. Clinical presentation most frequently occurs in the fifth or sixth decade of life with focal neurologic signs or seizures (MeSH).|A malignant form of astrocytoma histologically characterized by pleomorphism of cells, nuclear atypia, microhemorrhage, and necrosis. They may arise in any region of the central nervous system, with a predilection for the cerebral hemispheres, basal ganglia, and commissural pathways. Clinical presentation most frequently occurs in the fifth or sixth decade of life with focal neurologic signs or seizures. (Experimental Factor Ontology, EFO_0000519)

Genes (2):
EGFR, EGF
